Pan troglodytes troglodytes: curated Gene Ontology annotations
Source: UniProt-GOA
Evidence codes: ISS sequence or structural similarity

cytoplasm (cellular component, GO:0005737)
- oas1 (2'-5' oligoadenylate synthase): located in, ISS

external side of plasma membrane (cellular component, GO:0009897)
- mhc-DRB (Ig-like domain-containing protein): located in, ISS

nucleus (cellular component, GO:0005634)
- oas1: located in, ISS

2'-5'-oligoadenylate synthetase activity (molecular function, GO:0001730)
- oas1: enables, ISS

peptide antigen binding (molecular function, GO:0042605)
- mhc-DRB: enables, ISS

T-helper 1 type immune response (biological process, GO:0042088)
- mhc-DRB: involved in, ISS

cellular response to interferon-alpha (biological process, GO:0035457)
- oas1: involved in, ISS

defense response to virus (biological process, GO:0051607)
- oas1: involved in, ISS

detection of bacterium (biological process, GO:0016045)
- mhc-DRB: involved in, ISS in interaction with taxon 1280

humoral immune response (biological process, GO:0006959)
- mhc-DRB: involved in, ISS

immune response (biological process, GO:0006955)
- mhc-DRB: involved in, ISS

negative regulation of T cell proliferation (biological process, GO:0042130)
- mhc-DRB: involved in, ISS

negative regulation of type II interferon production (biological process, GO:0032689)
- mhc-DRB: involved in, ISS

negative regulation of viral genome replication (biological process, GO:0045071)
- oas1: involved in, ISS

positive regulation of insulin secretion involved in cellular response to glucose stimulus (biological process, GO:0035774)
- mhc-DRB: involved in, ISS

protein tetramerization (biological process, GO:0051262)
- mhc-DRB: involved in, ISS

regulation of interleukin-10 production (biological process, GO:0032653)
- mhc-DRB: involved in, ISS

regulation of interleukin-4 production (biological process, GO:0032673)
- mhc-DRB: involved in, ISS

regulation of ribonuclease activity (biological process, GO:0060700)
- oas1: involved in, ISS
